Organism: Homo sapiens
Source: CellMarker 2.0
Tissue: Airway
Condition: normal

Marker genes (4):
- SCGB1A1 (secretoglobin family 1A member 1): experiment (PMID 33765436)
- EPCAM (epithelial cell adhesion molecule): experiment (PMID 33765436)
- KRT78 (keratin 78): experiment (PMID 33765436)
- MUC5B (mucin 5B, oligomeric mucus/gel-forming): experiment (PMID 33765436)

Cell type: Club cell (Clara cell), Airway
Cell Ontology: CL:0000158
Papers: Longitudinal profiling of respiratory and systemic immune responses reveals myeloid cell-driven lung inflammation in severe COVID-19. Immunity 2021 (PMID 33765436)
